GO term: interleukin-1 receptor complex
Species: Rattus norvegicus
Database: Gene Ontology annotations
Description: A protein complex that binds interleukin-1; comprises an alpha and a beta subunit.
Identifier: GO:0045323
Synonyms: IL-1 receptor complex
Parent terms: is a plasma membrane signaling receptor complex
Aspect: cellular component
Evidence codes: ISO sequence orthology

Genes annotated directly: part of, ISO (4):
Il1b, Il1r1, Il1r2, Il1rap
